# H3K4me2 astrocyte hg19

Organism: Homo sapiens
Source: Enrichr library ENCODE Histone Modifications 2015
Set type: genes marked by a histone modification in a cell type, from ChIP-seq
Resource: http://genome.ucsc.edu/ENCODE/downloads.html

Genes (1998):
A4GALT ABCC13 ABCC6P1 ABCD2 ABCG1 ABCG2 ABHD1 ABHD11 ABHD12B ABI3 ABTB1 ACAD11 ACADS ACAN ACOT12 ACOT8 ACTR1A ACTR3C ACY1 ADAM17 ADAM23 ADAM32 ADAMTSL5 ADAP2 ADARB2
ADAT2 ADGB ADGRF4 ADGRG6 ADH5 ADISSP ADORA2A-AS1 ADPGK ADRA2A AFDN AFG3L1P AGBL4 AGMO AHCTF1 AHNAK2 AHSA1 AIFM1 AIFM3 AK9 AKAIN1 AKAP7 AKR7A3 AKT3 ALDH1L1 ALDH5A1
ALG10B ALG11 ALG8 ALKAL1 ALKBH6 ALOX12 ALOX5AP ALPK1 ALPK2 ALPL ALX1 AMBRA1 AMIGO1 AMMECR1L AMN1 ANAPC1 ANAPC16 ANAPC2 ANGPT1 ANGPTL1 ANKDD1A ANKEF1 ANKFN1 ANKIB1 ANKK1
ANKRA2 ANKRD18DP ANKRD27 ANKRD28 ANKRD29 ANKRD31 ANKRD33 ANKRD35 ANKRD39 ANKRD63 ANKS3 ANO3 ANO5 AP2A1 AP3B2 AP3M1 AP4B1 AP5M1 AP5Z1 APLF APOBEC3D APOC1P1 APOOL AQP5 ARFIP2
ARHGAP27 ARHGAP45 ARHGEF37 ARHGEF6 ARID5B ARL15 ARL2 ARL2-SNX15 ARL6 ARL6IP1 ARL6IP6 ARMC1 ARMC3 ARMC7 ARMH1 ARRB2 ARSA ARSK ARSL ARVCF ASB1 ASB16 ASB16-AS1 ASB4 ASCL1
ASH1L ATG10 ATG12 ATG16L2 ATG4B ATM ATOSA ATP11C ATP13A2 ATP13A4 ATP23 ATP2B2 ATP2C1 ATP5ME ATP6V0D1 ATP6V0D2 ATP6V1C2 ATRNL1 AUNIP B4GALT6 B4GALT7 B9D2 BAG1 BAIAP3 BANF1
BANF2 BARX1 BATF2 BBOF1 BBS2 BBS4 BCAM BCAS2 BCAS3 BCKDHA BCO1 BCO2 BCS1L BEND5 BEND6 BIN1 BLM BLTP2 BLVRB BMP3 BOC BOLA3 BOP1 BORCS8 BORCS8-MEF2B
BPHL BPNT1 BRCA1 BSN BSX BTN3A1 BTN3A2 BTN3A3 C10orf67 C10orf90 C10orf95 C11ORF48 C11orf52 C12orf42 C12orf56 C16orf86 C17orf67 C18orf54 C19orf12 C19orf33 C19orf44 C1orf87 C1QL4 C1R C1S
C20orf96 C21orf58 C3AR1 C3orf62 C3orf80 C4orf33 C8orf33 C8orf74 CA2 CA4 CA5B CA8 CACNA1D CACNA2D3 CAMK2N2 CAMSAP1 CAMTA1 CAMTA2 CAND2 CAPS CAPS2 CARD16 CARMIL2 CARMIL3 CARS1
CASKIN1 CATSPERE CATSPERQ CATSPERT CATSPERZ CBY1 CCDC102A CCDC124 CCDC13 CCDC136 CCDC137 CCDC138 CCDC149 CCDC169 CCDC169-SOHLH2 CCDC171 CCDC180 CCDC28A CCDC57 CCDC63 CCDC74B CCDC81 CCNE1 CCNE2 CCNI2
CCR1 CD40 CD69 CD74 CD96 CD99L2 CDC20B CDC40 CDC42BPG CDH15 CDH18 CDH5 CDH9 CDHR1 CDK11A CDK11B CDK5R2 CDKL2 CDT1 CDV3 CDYL2 CECR2 CECR3 CELSR3 CENATAC
CENPH CENPQ CEP126 CEP41 CEP70 CFAP100 CFAP119 CFAP144 CFAP210 CFAP221 CFAP251 CFAP263 CFAP44 CFAP45 CFAP46 CFAP68 CFAP70 CFAP73 CFAP74 CFAP91 CFAP92 CFAP95 CGN CHAC1 CHCHD10
CHERP CHFR CHMP4C CHMP5 CHRAC1 CHRM1 CHRNB4 CHST13 CHST6 CIAPIN1 CIB2 CIITA CIMAP1C CIMAP3 CIMIP2B CISH CITED1 CKMT2 CLASP1 CLBA1 CLDN3 CLDN7 CLEC3B CLMN CLP1
CLPSL2 CLPTM1L CLUL1 CLVS2 CLXN CLYBL CMKLR1 CMPK2 CMYA5 CNOT3 CNOT6L CNTF CNTN6 CNTNAP3 COG8 COIL COL7A1 COMMD10 COMMD3 COMMD3-BMI1 COPE COQ9 CORO2A COX10 COX4I1
COXFA4L3 CPLANE1 CPLX3 CPNE7 CPSF2 CPSF4 CPSF7 CPT1C CPTP CPVL CR1L CRACDL CREG1 CRELD2 CRIP3 CRISP2 CROCC CRYBG1 CRYL1 CSMD1 CST6 CSTF2 CTAGE1 CTAGE7P CTDSPL
CTNNBIP1 CTNS CTSC CTSH CTXN2 CUEDC1 CUL9 CUTA CWH43 CXCL1 CYB561 CYB561D2 CYB5A CYP27C1 CYP2J2 CYP2U1 CYP4F22 CYP4V2 CYTH4 DAPK2 DCAF16 DCAF6 DCTN5 DDIT4L DDO
DDX11L2 DDX12P DDX42 DDX51 DDX54 DDX59 DDX60 DEF6 DEFB135 DELE1 DEPDC5 DERL2 DERL3 DET1 DFFB DGAT2 DHDH DHODH DHRS3 DHRS4L1 DHRS4L2 DHTKD1 DHX38 DHX57 DIPK1A
DIRC3 DISP2 DKFZp451B082 DKK4 DLX6 DMAC2L DMD DMPK DMRT1 DMRT2 DMRT3 DNAAF11 DNAAF3 DNAH12 DNAH6 DNAH7 DNAH8 DNAH9 DNAJB2 DNPEP DOCK8 DOK7 DOLK DORIP1 DPH6
DPP6 DPP7 DPY19L2P4 DPY19L3 DPY30 DPYSL5 DRC11 DRC5 DST DTX3L DUOXA1 DUOXA2 DYNLRB1 DYNLRB2 DYNLT5 E2F2 EBF2 EBF3 ECHS1 ECM2 ECRG4 ECT2L EEF1A2 EEF1DP3 EFCAB10
EFCAB12 EFCAB13 EFCAB6 EFCAB7 EFHC2 EFNA1 EGFLAM EGR4 EHHADH EIF2S1 EIF3G EIF3I EIF4ENIF1 ELAVL4 EMC3 EMC8 EMID1 EML5 EMSY ENAH ENHO ENO4 ENPP4 ENTPD5 ENTREP2
EPB41L4A EPC2 EPG5 EPHX2 EPSTI1 ERAL1 ERCC6L2-AS1 ERICH3 ERICH6 ERICH6B ERMARD ERP29 ESRRA ETS1 EVI2B EXD3 EXO1 EXOC5 EXOSC7 F5 FA2H FAAP100 FABP4 FABP7 FADS6
FAHD2A FAIM2 FAM110D FAM120A2P FAM124B FAM149A FAM161B FAM167A FAM180A FAM186A FAM201A FAM216A FAM222A FAM229B FAM24B FAM24B-CUZD1 FAM3A FAM47E-STBD1 FAM86C1P FAM86EP FAM90A1 FBF1 FBH1 FBLL1 FBLN2
FBLN7 FBXL6 FBXO2 FBXO25 FBXO39 FBXO45 FBXO47 FCHO1 FCSK FFAR4 FGF1 FGF12 FGF14-IT1 FGF19 FGFR1OP2 FHAD1 FHOD3 FIG4 FILIP1 FLJ13224 FLJ22184 FLJ35024 FLJ43390 FLT3 FLT4
FLYWCH2 FMNL1 FN3K FNDC7 FOXA1 FOXI3 FOXO4 FOXRED2 FREM2 FREM3 FRMPD1 FRMPD4 FSD1 FTL FTSJ1 FUT9 FUZ FZD9 GABARAPL2 GABRA3 GABRD GABRG3 GAD2 GADL1 GALNT6
GAN GARIN2 GAS7 GATC GBX1 GCC1 GCOM1 GDAP1L1 GDPD2 GDPD5 GFRA2 GFRA3 GGACT GGPS1 GGT1 GIMAP2 GINM1 GIT1 GJA3 GJC3 GLB1L2 GLB1L3 GLI4 GLIPR1L1 GLRA2
GLRA3 GLUD2 GLYCTK GMDS GNA14 GNAO1 GNAO1-AS1 GNMT GNPTG GOLT1A GON7 GOT1 GPR161 GPR162 GPR27 GPR3 GPR75 GPR75-ASB3 GPR83 GPR87 GPS1 GRAMD2A GREB1L GRHL1 GRIN1
GRK3 GSTCD GSTM2 GSTM4 GSTO2 GTF2H1 GTPBP10 GTSF1L GUCY1A2 GUSBP4 GUSBP5 GYG2P1 GYS1 H2BC11 H2BC21 H2BC26 H2BC3 H2BC8 H4C8 HABP2 HACL1 HADHA HADHB HAND2 HAP1
HBP1 HCAR1 HDAC11 HDAC3 HDAC6 HDAC9 HECW2 HELB HELQ HELZ HERC3 HES1 HES6 HEY2 HEYL HID1 HIF3A HIP1 HIVEP3 HLF HMG20B HMGA1P7 HNRNPKP3 HOPX HORMAD2
HOTTIP HOXA5 HOXC10 HOXC9 HOXD8 HPCA HRH1 HS3ST4 HS6ST3 HSD11B2 HSF1 HSPA4 HSPA7 HSPB3 HTR1E HUNK HYAL3 HYDIN HYKK ICAM4 ICOSLG IFI27L2 IFIH1 IFITM1 IFRD1
IFT172 IFT22 IFT52 IFT56 IFT74 IGFBP3 IGSF9 IKBIP IKZF3 IL10RA IL12A IL1B IL1RN IL2RB IL4R ILDR2 IMP4 IMPA2 IMPDH1 INAVA INPP5F INSYN2A INTS11 INTS12 INTS13
INTS4P1 IPMK IPO5 IQGAP2 IQSEC3 IRAK1 IRAK3 IRAK4 IRGQ IRS4 ISCA2 ISM2 ISY1 ISY1-RAB43 ITGA10 ITPR1 ITPR3 IZUMO1 JAK3 JAKMIP1 JAZF1 JOSD2 JUNB KANK3 KATNAL2
KBTBD11 KBTBD4 KCNA3 KCNB2 KCND1 KCNE5 KCNF1 KCNIP2 KCNIP3 KCNIP4 KCNJ11 KCNK5 KCNQ5 KCNS1 KCNS2 KCNV1 KCTD19 KCTD5 KHDRBS2 KIAA0319 KIAA0825 KIAA1217 KIF17 KIF24 KIF6
KIRREL2 KLC3 KLF11 KLF5 KLHDC1 KLHDC9 KLHL26 KLHL32 KLHL41 KMT5A KPTN KRAS KREMEN2 KRIT1 KRT10-AS1 KRT222 KRT23 KRTAP21-3 KSR1 L3HYPDH LAD1 LAMC3 LAT2 LDAF1 LDAH
LDHC LENG9 LETM1 LGI3 LGR5 LHFPL1 LHFPL5 LHX6 LIMA1 LINC00028 LINC00092 LINC00161 LINC00336 LINC00471 LINC00473 LINC00475 LINC00518 LINC00670 LINC00954 LINC01530 LINC01549 LINC02694 LINC02872 LINGO1 LIPH
LIPT1 LLGL2 LMF1 LMNTD1 LOC100127983 LOC100128054 LOC100128071 LOC100128126 LOC100128191 LOC100128252 LOC100128640 LOC100128822 LOC100129427 LOC100129845 LOC100130155 LOC100130581 LOC100130855 LOC100130950 LOC100130987 LOC100131067 LOC100131320 LOC100131366 LOC100132077 LOC100132526 LOC100132987
LOC100133957 LOC100134368 LOC100190938 LOC100271702 LOC100286793 LOC100287010 LOC100287015 LOC100287042 LOC100287482 LOC100287944 LOC100289650 LOC100379224 LOC100499227 LOC100499484 LOC100505681 LOC100505702 LOC100505933 LOC100506033 LOC100506178 LOC100506314 LOC100506385 LOC100506686 LOC100506895 LOC100506930 LOC100506994
LOC100507043 LOC100507055 LOC100507064 LOC100507373 LOC100507462 LOC100507466 LOC100507564 LOC100507567 LOC100507582 LOC100507589 LOC100507600 LOC100631378 LOC100859930 LOC149086 LOC150776 LOC152742 LOC154761 LOC202781 LOC219347 LOC253039 LOC254128 LOC257358 LOC283143 LOC283194 LOC283481
LOC284023 LOC284408 LOC284751 LOC284798 LOC286189 LOC286467 LOC339529 LOC375190 LOC375196 LOC387723 LOC389023 LOC389033 LOC389705 LOC391322 LOC392232 LOC399815 LOC400752 LOC400950 LOC439949 LOC439994 LOC441242 LOC494558 LOC641298 LOC643650 LOC643733
LOC643770 LOC643988 LOC646324 LOC646626 LOC646762 LOC646862 LOC646999 LOC647946 LOC728024 LOC728084 LOC728323 LOC728613 LOC728819 LOC729156 LOC729852 LOC729911 LOC730102 LOC730755 LOC80054 LOC91450 LPAR5 LPXN LRFN2 LRFN3 LRGUK
LRMDA LRRC14 LRRC14B LRRC34 LRRC36 LRRC37A3 LRRC40 LRRC71 LRRC8B LRRK1 LRRK2 LRRTM3 LTC4S LVRN LY6S-AS1 LYAR LYPD5 LYRM7 LYSET LYSMD1 MAF MAGEE2 MAGEL2 MAGI2 MAGI3
MAGOH MAL2 MAN2C1 MANEAL MANSC1 MAP2K5 MAP4K2 MAPK3 MAPK8IP2 MAPK9 MAPKAPK3 MARCHF10 MARF1 MARK2P9 MAST1 MATN3 MAU2 MC4R MCEE MCF2L MCFD2 MCIDAS MCM4 MCM8 MCMDC2
MCPH1 MCTP1 MDP1 MED11 MED25 MED31 MEF2B MEI1 MFAP4 MFN1 MFSD2B MFSD6 MGAT2 MGAT4A MGC12916 MGMT MIA MIDEAS MIF4GD MIPOL1 MIR1184-1 MIR1184-2 MIR1184-3 MIR124-1 MIR1248
MIR128-2 MIR142 MIR1470 MIR22 MIR3154 MIR3605 MIR3621 MIR3646 MIR3651 MIR377 MIR3936HG MIR425 MIR4285 MIR4295 MIR4479 MIR4497 MIR4508 MIR4767 MIR4787 MIR505 MIR548AD MIR583 MIR591 MIR596 MIR636
MIR718 MIR92B MIR933 MIS18A MISO1 MITD1 MITF MMAA MMP1 MMP10 MMP13 MMP24 MMP3 MMP7 MMUT MNX1 MOAP1 MOGAT1 MORN2 MPHOSPH10 MPV17L2 MPZL3 MRE11 MRM2 MRNIP
MROH8 MRPL20 MRPL30 MRPL46 MRPL55 MRPS11 MRPS18C MRPS23 MRPS27 MRPS7 MRRF MSL3B MSLN MSTO1 MT1F MT1G MT3 MTARC2 MTCL1 MTFR2 MTG2 MTIF2 MTMR7 MTOR MTRFR
MVB12A MX2 MYO16 MYO1D MYO3B MYOM2 MYZAP N4BP2 NAA15 NAA40 NAA80 NACAD NADSYN1 NALCN NAPRT NATD1 NBPF11 NCAPG NCK1 NCMAP NCOA7 NDOR1 NDST4 NDUFA11 NDUFAF1
NDUFAF8 NDUFS3 NDUFS8 NEFL NEK10 NELL1 NEO1 NEURL1 NEURL3 NEURL4 NFS1 NGDN NGLY1 NHLRC1 NICN1 NIP7 NIPSNAP3B NKAPL NKX1-2 NKX2-3 NLRP1 NMBR NMNAT1 NMT1 NMUR1
NOL4 NOL7 NPHP1 NPHP4 NR1H2 NR2C2 NR4A2 NREP NRG1 NRIP2 NRN1L NRROS NSMCE1 NSUN2 NT5C1A NT5DC2 NTN3 NTS NTSR1 NTSR2 NUDCD1 NUDT1 NUDT16 NUDT17 NUDT9
NUP133 NUP188 NUP93 NWD1 NXPH4 OAF OAS2 OASL ODAPH ODR4 OGFOD3 OLFM1 OLFML3 OLIG2 OPLAH OR2L13 OR8D1 ORC1 OSBP2 OSCP1 OTOF OTOS OXGR1 OXSM P3H4
P4HB PABPC3 PAF1 PAK1IP1 PAK6-AS1 PALLD PALM2AKAP2 PAN2 PAPOLB PARD3B PARP16 PCBD2 PCBP1-AS1 PCDH15 PCDHA3 PCDHAC1 PCDHB1 PCDHB14 PCDHB7 PCDHGA1 PCDHGA3 PCDHGA4 PCDHGA6 PCDHGA9 PCDHGB1
PCDHGB3 PCDHGB5 PCDHGC5 PCED1A PCOTH PCSK6 PCYOX1 PCYT1B PDE1C PDE8B PDHB PDK4 PDPK1 PDX1 PEAK1 PEF1 PEMT PEX1 PEX11A PEX11G PEX26 PEX3 PEX5L PF4 PFKM
PFN3 PGAM1 PGAM2 PGCKA1 PGLS PGM5 PHB1 PHC1 PHF1 PHF24 PHF7 PHKA2 PHKG1 PHOSPHO1 PHOSPHO2 PHOSPHO2-KLHL23 PHTF2 PID1 PIEZO2 PIGA PIGF PIGK PIGX PIK3AP1 PIK3CG
PIK3R2 PIMREG PIPOX PJA2 PKD1L1 PKHD1L1 PKMYT1 PKP1 PLA2G4C PLA2G5 PLAG1 PLCD4 PLCH1 PLD1 PLD2 PLEKHA6 PLEKHH1 PLEKHM1P1 PLEKHM3 PLIN2 PLIN5 PLLP PLOD2 PLPPR5 PLS1
PMCH PMFBP1 PMS1 PMS2P5 PMVK PNMA2 PNMA8A PNO1 POLB POLQ POLR2B POLR2J3 POLR2J4 POLR3F POMP POP4 POU6F1 PPFIBP2 PPIL3 PPM1J PPM1M PPP1R14C PPP1R1A PPP1R42 PPP2R2B
PQBP1 PRAG1 PRDM10-DT PRDM6 PRELID2 PRKAA2 PRKACB PRKCB PRPF38A PRPF40B PRR29 PRRG4 PRRT4 PRSS12 PRSS35 PRTFDC1 PRXL2B PSD2 PSKH2 PSMA3-AS1 PSMC4 PSMD5 PSRC1 PTCD2 PTER
PTGIR PTPA PTPN18 PTPN22 PTPN5 PUS3 PWWP2B PXDNL PXYLP1 QARS QPCT QPCTL QRSL1 QSOX1 QTGAL R3HDM4 RAB1B RAB37 RAB3D RAB3IL1 RAB4B RAB4B-EGLN2 RAB5B RABEP2 RABEPK
RABGGTA RAC3 RAD17 RAD18 RAD21L1 RAD51AP1 RAD51AP2 RAD9A RAET1L RALGPS1 RAMP2 RAP1GAP RARG RASA4 RASAL1 RASGRP3 RASL11B RASSF5 RASSF6 RB1CC1 RBM34 RBM42 RBP4 RBPMS2 RCBTB1
RCC2 RCE1 RCN1 RCOR3 RCSD1 RDH13 REEP3 RELL1 RERG RETREG3 REV1 RFWD3 RFX1 RFX3 RGS22 RGS7BP RGS9 RHBDL2 RHCG RHOBTB1 RHOQ RHPN1 RIBC2 RIC3 RIIAD1
RIMKLA RIMS3 RIPK4 RIT2 RLBP1 RLN1 RLN2 RMND5B RNASET2 RNF135 RNF138P1 RNF187 RNF212 RNF25 RNF32-DT RNF43 RNLS RNU11 RNU4ATAC RNU6ATAC RO60 ROPN1L RPA1 RPAP1 RPAP3
RPF2 RPP25L RPPH1 RPS25 RPS6KA4 RPS6KA5 RPS6KB1 RPUSD1 RPUSD4 RRAS2 RRP7BP RRP9 RSAD2 RSPH1 RSPH14 RSPH4A RSPRY1 RTL3 RTP4 RUNDC3A RUNDC3B RWDD4 RYR3 S100A3 SACK1B
SACK1F SACK1H SAMD12 SAMD4B SAMD5 SANBR SAP30BP SARS2 SBDSP1 SBK1 SBSPON SCARNA16 SCG2 SCGN SCLY SCN4B SCNM1 SCNN1B SCNN1G SCRIB SDF2 SDF4 SDHAF2 SDHAP3 SDK2
SEC14L5 SEC16A SELENOV SEMA4B SEMA4F SEMA6B SENP1 SEPTIN3 SERF2 SERGEF SERHL2 SERTM2 SESN1 SETDB2 SF3B6 SGK2 SGMS1 SGSM1 SH2D3A SHARPIN SHISAL2A SHMT2 SHROOM2 SIAH2 SIDT2
SIMC1 SIRAL1 SIRT2 SIRT5 SLAMF9 SLC12A2 SLC12A9 SLC15A2 SLC16A12 SLC16A13 SLC18A2 SLC18B1 SLC19A3 SLC22A20P SLC25A10 SLC25A14 SLC25A18 SLC25A19 SLC25A23 SLC25A27 SLC25A29 SLC25A45 SLC25A5-AS1 SLC25A53 SLC26A2
SLC27A6 SLC2A14 SLC30A6 SLC31A1 SLC35A4 SLC35B1 SLC35E2B SLC35F4 SLC38A11 SLC38A4 SLC38A6 SLC38A9 SLC40A1 SLC44A1 SLC44A3 SLC4A11 SLC4A4 SLC52A1 SLC52A2 SLC5A6 SLC60A1 SLC66A1LP SLC66A3 SLC68A1 SLC6A1
SLC6A11 SLC7A3 SLC7A4 SLCO1C1 SLCO3A1 SLFN12L SLFN13 SLITRK6 SLMAP SMC5 SMG7-AS1 SMIM10L2A SMIM26 SMIM8 SMNDC1 SMPD3 SMYD5 SNCB SNORA14B SNORA50C SNORA81 SNORA84 SNORA9 SNORD114-28 SNORD18B
SNORD27 SNORD35B SNORD58C SNORD59A SNORD70 SNORD77 SNRNP200 SNRNP25 SNRPD3 SNRPN SNTA1 SNTB1 SNX10 SNX2 SNX31 SNX32 SORCS1 SOWAHB SOWAHD SOX5 SP110 SPA17 SPAG17 SPAG5 SPARCL1
SPATA24 SPATA33 SPATS1 SPCS1 SPEF2 SPEG SPIN2A SPINK13 SPINK2 SPIRE1 SPIRE2 SPMIP4 SPOCD1 SPRY3 SPSB3 SPSB4 SQOR SRCIN1 SRD5A1 SRSF11 SSMEM1 SSNA1 ST8SIA1 ST8SIA5 STAC2
STAG3L3 STAG3L4 STEAP2 STEAP4 STK11IP STK32B STK32C STK36 STRADB STRN STX4 STX5 SUGT1P1 SULT1B1 SULT1C2 SULT1C4 SUOX SUPT3H SUPT6H SUV39H1 SUV39H2 SVOP SYCE2 SYF2 SYN1
SYNDIG1L SYP SYT13 SYT15 SYT17 SYT2 SYT7 TAC1 TACC3 TACR3 TAF12 TAF6 TAF6L TAFA4 TBC1D1 TBC1D14 TBC1D16 TBC1D22A TBC1D30 TBC1D32 TBL3 TBX20 TBXT TCEANC TCF15
TCP1 TCP11L2 TDP1 TDRD5 TEC TECPR1 TEKT3 TEKT4 TESMIN TEX26 TFAP2E TFEC TGIF1 THAP7-AS1 THAP8 THEM6 THOC1 THOC5 THOC7 THRB THSD1P1 THYN1 TIAM2 TIGD6 TIMELESS
TIMM10B TIMM29 TIRAP TLE2 TLX3 TM4SF19 TM4SF19-DYNLT2B TM9SF1 TMC3 TMC5 TMEM100 TMEM117 TMEM126B TMEM127 TMEM128 TMEM130 TMEM138 TMEM140 TMEM143 TMEM147 TMEM150C TMEM154 TMEM160 TMEM179 TMEM203
TMEM208 TMEM215 TMEM230 TMEM232 TMEM234 TMEM25 TMEM250 TMEM272 TMEM35B TMEM45A TMEM52 TMEM54 TMEM59L TMEM67 TMEM71 TMEM86A TMEM87A TMT1A TNFRSF14 TNFRSF18 TNFRSF8 TNFSF12 TNFSF12-TNFSF13 TNFSF18 TNK1
TNRC6B TOB2P1 TOMM6 TOX4 TP53BP1 TP73 TPGS1 TRAF3 TRAK2 TRAPPC1 TRAPPC2B TRAPPC2L TRIAP1 TRIM45 TRIM55 TRIOBP TRMT11 TRMT13 TRMT5 TRMT61A TROAP TRPM3 TRPV4 TSACC TSC2
TSEN34 TSG101 TSNARE1 TSPAN10 TSPAN11 TSPAN2 TSPAN33 TSR3 TSSK3 TTC13 TTC22 TTC23L TTC39C TTLL7 TTPA TUBA1C TUBA8 TUBB4A TUBE1 TUBG1 TUT1 TUT4 TVP23A TVP23B TXN2
TYK2 U2SURP UBE2D4 UBE2Q2P2 UBL5 UBXN2A UCN UCP2 UFD1 UFSP1 UNK UPK3A UQCC3 UQCR11 UQCRC2 URGCP USP18 USP2 USP34 USP44 USP5 USP51 VAMP2 VAV3 VCAM1
VPS16 VPS33A VPS45 VPS50 VSNL1 VTI1A VTRNA1-3 VWA3B VWC2 WARS2 WDFY3 WDR54 WDR5B WDR89 WDR90 WDR93 WNT10B WNT6 WNT7A WSB2 WSCD1 WTIP XAB2 XK XRCC3
YIPF1 YIPF2 YJU2 YPEL1 ZAR1 ZBBX ZBED3 ZBED6 ZBTB20 ZBTB26 ZBTB45 ZBTB49 ZBTB8B ZCCHC9 ZDHHC1 ZDHHC24 ZDHHC3 ZDHHC6 ZFAT ZFHX4 ZFP28 ZFP3 ZFP42 ZFP69B ZFPL1
ZIK1 ZMPSTE24 ZMYND10 ZNF10 ZNF112 ZNF114 ZNF141 ZNF142 ZNF174 ZNF18 ZNF214 ZNF223 ZNF286A ZNF295-AS1 ZNF300 ZNF321P ZNF333 ZNF354B ZNF354C ZNF382 ZNF385A ZNF397 ZNF432 ZNF440 ZNF454
ZNF461 ZNF462 ZNF510 ZNF525 ZNF527 ZNF528 ZNF529 ZNF540 ZNF546 ZNF547 ZNF559-ZNF177 ZNF561 ZNF568 ZNF571 ZNF573 ZNF577 ZNF582 ZNF584 ZNF585A ZNF585B ZNF594 ZNF613 ZNF623 ZNF660 ZNF677
ZNF680 ZNF700 ZNF701 ZNF717 ZNF77 ZNF773 ZNF774 ZNF784 ZNF791 ZNF793 ZNF804B ZNF813 ZNF815P ZNF829 ZNF833P ZNF837 ZNF843 ZNF845 ZRSR2 ZSCAN16 ZSCAN22 ZSWIM2 ZZEF1
